# vertebra 10

Organism: Danio rerio
Source: ZFIN single-gene phenotypes, by affected structure or process
Aspect: zebrafish anatomy

Vertebra that is posteriorly adjacent to vertebra 9.

Genes whose perturbation gives this phenotype (1):
- gja1b (gap junction protein alpha 1b): (decreased length) gja1b<tl28d/+> ZDB-PUB-160430-1

Identifier: ZFA:0005353
Parent terms: is a non-Weberian precaudal vertebra
